Organism: Homo sapiens
Source: Harmonizome dataset HMDB Metabolites of Enzymes
Set type: metabolite
Association: protein-metabolite associations by manual literature curation
Measurement: association by literature curation

Genes (48):
- LBP (lipopolysaccharide binding protein)
- PIGB (phosphatidylinositol glycan anchor biosynthesis class B)
- PIGX (phosphatidylinositol glycan anchor biosynthesis class X)
- PLEKHA8 (pleckstrin homology domain containing A8)
- SAMD8 (sterile alpha motif domain containing 8)
- B3GAT1 (beta-1,3-glucuronyltransferase 1)
- PIGO (phosphatidylinositol glycan anchor biosynthesis class O)
- B3GALT5 (beta-1,3-galactosyltransferase 5)
- PIGS (phosphatidylinositol glycan anchor biosynthesis class S)
- GBGT1 (globoside alpha-1,3-N-acetylgalactosaminyltransferase 1 (FORS blood group))
- PIGZ (phosphatidylinositol glycan anchor biosynthesis class Z (Gwada blood group))
- PIGG (phosphatidylinositol glycan anchor biosynthesis class G (EMM blood group))
- GLTP (glycolipid transfer protein)
- GBA2 (glucosylceramidase beta 2)
- B3GNT5 (UDP-GlcNAc:betaGal beta-1,3-N-acetylglucosaminyltransferase 5)
- CD1C (CD1c molecule)
- PIGK (phosphatidylinositol glycan anchor biosynthesis class K)
- PLCD3 (phospholipase C delta 3)
- CD1A (CD1a molecule)
- PIGV (phosphatidylinositol glycan anchor biosynthesis class V)
- GM2A (ganglioside GM2 activator)
- PIGU (phosphatidylinositol glycan anchor biosynthesis class U)
- ENPP7 (ectonucleotide pyrophosphatase/phosphodiesterase 7)
- PIGC (phosphatidylinositol glycan anchor biosynthesis class C)
- GLTPD2 (glycolipid transfer protein domain containing 2)
- CD1B (CD1b molecule)
- PIGP (phosphatidylinositol glycan anchor biosynthesis class P)
- PIGM (phosphatidylinositol glycan anchor biosynthesis class M)
- CPTP (ceramide-1-phosphate transfer protein)
- PIGW (phosphatidylinositol glycan anchor biosynthesis class W)
- SMPD4 (sphingomyelin phosphodiesterase 4)
- SMPD1 (sphingomyelin phosphodiesterase 1)
- PIGH (phosphatidylinositol glycan anchor biosynthesis class H)
- PIGA (phosphatidylinositol glycan anchor biosynthesis class A)
- PIGF (phosphatidylinositol glycan anchor biosynthesis class F)
- PSAP (prosaposin)
- PIGN (phosphatidylinositol glycan anchor biosynthesis class N)
- CD1D (CD1d molecule)
- PIGQ (phosphatidylinositol glycan anchor biosynthesis class Q)
- NPC2 (NPC intracellular cholesterol transporter 2)
- PIGL (phosphatidylinositol glycan anchor biosynthesis class L)
- GPAA1 (glycosylphosphatidylinositol anchor attachment 1)
- SMPD3 (sphingomyelin phosphodiesterase 3)
- PLEKHA8P1 (pleckstrin homology domain containing A8 pseudogene 1)
- CD1E (CD1e molecule)
- SMPD2 (sphingomyelin phosphodiesterase 2)
- PIGT (phosphatidylinositol glycan anchor biosynthesis class T)
- PIGY (phosphatidylinositol glycan anchor biosynthesis class Y)

Gene set: SM(d18:0/22:0)
Link: http://www.hmdb.ca/metabolites/HMDB12091
